Inhibition of the proteolytic activity of APC/C required for the onset of anaphase by mitotic spindle checkpoint components
Homo sapiens, miEAA, miRPathDB Reactome mature

microRNAs (4):
- hsa-miR-188-5p
- hsa-miR-192-5p
- hsa-miR-215-5p
- hsa-miR-3126-3p
